positive regulation of large conductance calcium-activated potassium channel activity
Mus musculus, Gene Ontology annotations

Any process that activates or increases the frequency, rate or extent of large conductance calcium-activated potassium channel activity.

Identifier: GO:1902608
Synonyms: positive regulation of BK calcium-activated potassium channel activity; positive regulation of BK KCa channels; positive regulation of large conductance KCa channels; up regulation of BK calcium-activated potassium channel activity; up regulation of BK KCa channels; up regulation of large conductance calcium-activated potassium channel activity
Parent terms: is a positive regulation of cation channel activity
Aspect: biological process
Evidence codes: ISO sequence orthology

Genes annotated directly (1):
- Prkg1 (protein kinase, cGMP-dependent, type I): involved in, ISO
